Organism: Mus musculus
Source: miEAA, miRBase Seed family mature

microRNAs (1):
- mmu-miR-139-3p

microRNA set: GGAGACG
